GO term: peptidyl-threonine phosphorylation
Species: Saccharomyces cerevisiae S288C
Database: Gene Ontology annotations
Description: The phosphorylation of peptidyl-threonine to form peptidyl-O-phospho-L-threonine.
Identifier: GO:0018107
Parent terms: is a protein phosphorylation
Aspect: biological process
Evidence codes: IDA direct assay; IGI genetic interaction; IMP mutant phenotype

Genes annotated directly (2):
- IPL1 (aurora kinase): involved in, IDA PMID:24558497
- ISR1 (putative protein kinase ISR1): involved in, IGI with GFA1 (has input GFA1) PMID:32579556; IMP (has input GFA1) PMID:32579556
